Phenotype: abnormal protein modification
Species: Schizosaccharomyces pombe
Database: PomBase single-locus phenotype annotations
Description: A cellular process phenotype in which protein modification is abnormal. All modifications may be affected, or only modifications of a certain type, or on specific proteins, or even specific sites within specific proteins.
Identifier: FYPO:0002494
Parent terms: is a abnormal protein metabolic process
Child terms with annotated genes: abnormal protein modification during vegetative growth (505); abolished protein modification (160); decreased protein modification (5); increased protein modification (118); abnormal protein palmitoylation (4); abnormal protein phosphorylation (313); abnormal protein dephosphorylation (3); abnormal histone modification (210); abnormal protein modification during meiotic cell cycle (4); abnormal protein ubiquitination (49)
Further genes annotated only to more specific terms: 556

Genes whose perturbation gives this phenotype (1):
- cpp1 (protein farnesyltransferase beta subunit Cpp1): cpp1-1 (amino_acid_mutation, Not assayed or wild type, Western blot assay) PMID:16624901
